# mitochondrial RNA metabolic process

Organism: Schizosaccharomyces pombe
Source: Gene Ontology annotations
Aspect: biological process
Evidence codes: IEA electronic annotation

The chemical reactions and pathways involving RNA transcribed from the mitochondrial genome and occurring in the mitochondrion.

Genes annotated directly (2):
- pet127 (RNA metabolism pathway protein Pet127): involved in, IEA
- rpm2 (ATP-dependent RNA helicase Rpm2): involved in, IEA

Further genes annotated to more specific terms (31):
- mam33 (Mam33 family protein)
- atp25 (ATP synthase complex assembly protein atp25)
- mss116 (ATP-dependent RNA helicase Mss116)
- cca2 (ATP/CTP tRNA nucleotidyltransferase)
- rrg8 (protein Rgg8)
- trz2 (3'-tRNA-processing endonuclease Trz2)
- nfs1 (cysteine desulfurase Nfs1)
- sua5 (SUA5/yciO/yrdC family protein Sua5)
- SPOM_SPCC576.06C (tyrosine--tRNA (Tyr) ligase)
- SPOM_SPBC15D4.11C (Mam33 family protein)
- pgp1 (metallopeptidase Pgp1)
- cid16 (poly(A) polymerase Cid16)
- mss1 (GTPase mss1)
- mtf1 (RNA polymerase-specificity factor Mtf1)
- ips1 (GIDA family tRNA uridine 5-carboxymethylaminomethyl modification enzyme)
- ppr7 (PPR repeat-containing protein Ppr7)
- rpo41 (RNA polymerase Rpo41)
- cox24 (mitochondrial 37S ribosomal protein mS38)
- rex2 (RNA exonuclease)
- trm5 (tRNA (guanine) methyltransferase Trm5)
- cca1 (tRNA nucleotidyltransferase)
- ala1 (alanine--tRNA (Ala) ligase Ala1)
- dia4 (serine--tRNA (Ser) ligase)
- rpm1 (3' ssRNA-specific 3'-to-5' exonuclease)
- msw1 (tryptophan--tRNA (Trp) ligase Msw1)
- cmb1 (cytosine-mismatch-binding protein 1)
- cob1-I1
- mrm1 (ribose methyltransferase)
- mrm202 (2' O-ribose methyltransferase Mrm2-like protein)
- slm3 (tRNA (5-methylaminomethyl-2-thiouridylate)-methyltransferase)
- grs1 (glycine--tRNA (Gly) ligase Grs1)

Identifier: GO:0000959
Parent terms: is a RNA metabolic process
Child terms with annotated genes: mitochondrial RNA catabolic process (5); mitochondrial RNA processing (20); mitochondrial transcription (3); transcription initiation at mitochondrial promoter (3); tRNA aminoacylation for mitochondrial protein translation (5); mitochondrial mRNA processing (7); mitochondrial tRNA processing (11); mitochondrial RNA modification (7)
